Organism: Macaca mulatta
Source: Gene Ontology annotations
Aspect: molecular function
Evidence codes: IBA biological aspect of ancestor; IEA electronic annotation

Genes annotated directly: enables, IEA; IBA (12):
- LARP4B (La ribonucleoprotein 4B)
- LARP4 (La ribonucleoprotein 4)
- PUM2 (pumilio RNA binding family member 2)
- CPEB3 (cytoplasmic polyadenylation element binding protein 3)
- GEMIN5 (gem nuclear organelle associated protein 5)
- CPEB4 (cytoplasmic polyadenylation element binding protein 4)
- FMR1 (Fragile X messenger ribonucleoprotein 1)
- DAZL (deleted in azoospermia like)
- CPEB2 (cytoplasmic polyadenylation element binding protein 2)
- CPEB1 (cytoplasmic polyadenylation element binding protein 1)
- IGF2BP2
- PUM1 (pumilio RNA binding family member 1)

Genes annotated directly: enables, IEA (37):
CRYZ, YBX3, TARDBP, TP53, UTP23, DDX5, BTG4, LARP1, QKI, TIAL1, ZFP36, ELAVL1, ERICH3, RBPMS, RC3H1, ZC3H14, REDIC1, AUH, RNF40, TRIM72, RBM24, ELAVL3, RPL5, ZC3H12A, TUT1,
CCT5, ELAVL2, RBM47, DND1, DHX36, RSL1D1, PCBP4, TAF15, HNRNPU, ELAVL4, TIA1, RNF20

Genes annotated directly: enables, IBA (31):
KHSRP, A0A5F8ABZ3, LOC708923, A0A5F8ACL2, A0A5F8ALZ7, PABPC5, LOC100271729, F7HT04, HNRNPA1L2, SECISBP2L, CELF2, FXR2, F7HC96, PABPC4L, ANGEL1, PABPC1L, A0A5F8ASU6, RBM38, HNRNPA1, LRPPRC, RBMS1, CSDC2, RBMS2, RBM44, PABPC4,
BOLL, FUBP3, HNRNPA3, ZAR1, PABPC1L2B, F6XM83

Genes annotated directly: enables, IBA; IEA (12):
RBMS3, PABPC1, CARHSP1, IGF2BP3, SECISBP2, SERBP1, ANGEL2, ZAR1L, FXR1, A0A1D5RGM0, HNRNPA2B1, IGF2BP1

Further genes annotated to more specific terms (13):
- EIF3G (eukaryotic translation initiation factor 3 subunit G)
- EXOSC9 (exosome component 9)
- EXOSC4 (exosome component 4)
- ZFP36L1 (ZFP36 ring finger protein like 1)
- ZFP36L2 (ZFP36 ring finger protein like 2)
- AGO2 (argonaute RISC catalytic component 2)
- NUDT21 (nudix hydrolase 21)
- MEX3D (mex-3 RNA binding family member D)
- ARID5A (AT-rich interaction domain 5A)
- EXOSC7 (exosome component 7)
- EXOSC8 (exosome component 8)
- HNRNPA0 (heterogeneous nuclear ribonucleoprotein A0)
- ILF3 (interleukin enhancer binding factor 3)

GO term: mRNA 3'-UTR binding
Binding to a 3' untranslated region of an mRNA molecule.
Identifier: GO:0003730
Synonyms: mRNA 3' UTR binding
Parent terms: is a mRNA binding
Child terms with annotated genes: mRNA 3'-UTR AU-rich region binding (25)
